Cerebellar, Ocular, Craniofacial, and Genital Syndrome
Rattus norvegicus, Rat Genome Database disease ontology annotations

A disease characterized by moderate to severe developmental delay and impaired intellectual development, severe cerebellar hypoplasia, a noticeably short forehead, medially sparse/flared and laterally extended eyebrows, corneal dystrophy, underdeveloped labioscrotal folds, and tufts of hair extruding from the lactiferous ducts with breast and nipple underdevelopment.

Identifier: DOID:9008126
Synonyms: COFG; MAB21L1-RELATED DISORDER; MAB21L1-RELATED DISORDERS
Parent terms: is a reproductive system disease; is a cerebellar disease; is a eye disease; is a Craniofacial Abnormalities
Evidence codes: ISO sequence orthology

Genes annotated directly (1):
- Mab21l1 (mab-21 like 1): ISO from OMIM
